Organism: Homo sapiens
Source: CellMarker 2.0
Tissue: Cerebrospinal fluid
Condition: normal

Marker genes (5):
- CDH13 (cadherin 13): experiment (PMID 31805958)
- MRC1 (mannose receptor C-type 1): experiment (PMID 31805958)
- CD14 (CD14 molecule): experiment (PMID 31805958)
- MMP2 (matrix metallopeptidase 2): experiment (PMID 31805958)
- MPO (myeloperoxidase): experiment (PMID 31805958)

Cell type: Myeloid cell, Cerebrospinal fluid
Cell Ontology: CL:0000763
Papers: Proteomic analysis of cerebrospinal fluid extracellular vesicles reveals synaptic injury, inflammation, and stress response markers in HIV patients with cognitive impairment. Journal of neuroinflammation 2019 (PMID 31805958)
